protection from natural killer cell mediated cytotoxicity (GO:0042270)
Homo sapiens, miEAA, GO Annotations indirect mature

microRNAs (108):
- hsa-miR-10a-5p
- hsa-miR-10b-3p
- hsa-miR-10b-5p
- hsa-miR-122-5p
- hsa-miR-124-3p
- hsa-miR-1249-5p
- hsa-miR-127-3p
- hsa-miR-1301-3p
- hsa-miR-1306-5p
- hsa-miR-139-3p
- hsa-miR-143-5p
- hsa-miR-148a-3p
- hsa-miR-148b-3p
- hsa-miR-149-3p
- hsa-miR-152-3p
- hsa-miR-152-5p
- hsa-miR-1587
- hsa-miR-183-5p
- hsa-miR-199a-3p
- hsa-miR-199b-3p
- hsa-miR-2110
- hsa-miR-218-5p
- hsa-miR-222-5p
- hsa-miR-296-3p
- hsa-miR-29a-3p
- hsa-miR-30a-3p
- hsa-miR-30d-3p
- hsa-miR-30e-3p
- hsa-miR-3123
- hsa-miR-3129-5p
- hsa-miR-3135b
- hsa-miR-3175
- hsa-miR-335-5p
- hsa-miR-339-5p
- hsa-miR-3620-3p
- hsa-miR-3620-5p
- hsa-miR-3652
- hsa-miR-3672
- hsa-miR-4430
- hsa-miR-4492
- hsa-miR-4493
- hsa-miR-4498
- hsa-miR-450a-2-3p
- hsa-miR-4510
- hsa-miR-4517
- hsa-miR-4524a-3p
- hsa-miR-4534
- hsa-miR-455-3p
- hsa-miR-4656
- hsa-miR-4660
- hsa-miR-4670-3p
- hsa-miR-4675
- hsa-miR-4728-5p
- hsa-miR-4741
- hsa-miR-4756-3p
- hsa-miR-495-5p
- hsa-miR-5001-5p
- hsa-miR-500b-3p
- hsa-miR-504-3p
- hsa-miR-5047
- hsa-miR-509-3p
- hsa-miR-541-3p
- hsa-miR-548ao-5p
- hsa-miR-548ax
- hsa-miR-556-5p
- hsa-miR-5582-5p
- hsa-miR-5584-5p
- hsa-miR-593-3p
- hsa-miR-605-3p
- hsa-miR-6126
- hsa-miR-6127
- hsa-miR-6129
- hsa-miR-6130
- hsa-miR-6133
- hsa-miR-615-3p
- hsa-miR-626
- hsa-miR-628-5p
- hsa-miR-654-5p
- hsa-miR-6750-5p
- hsa-miR-6756-5p
- hsa-miR-6766-5p
- hsa-miR-6770-5p
- hsa-miR-6773-3p
- hsa-miR-6785-5p
- hsa-miR-6797-5p
- hsa-miR-6807-5p
- hsa-miR-6810-5p
- hsa-miR-6818-3p
- hsa-miR-6822-5p
- hsa-miR-6825-5p
- hsa-miR-6829-5p
- hsa-miR-6845-3p
- hsa-miR-6854-5p
- hsa-miR-6857-5p
- hsa-miR-6864-3p
- hsa-miR-6876-3p
- hsa-miR-6879-3p
- hsa-miR-6883-5p
- hsa-miR-6895-3p
- hsa-miR-7156-3p
- hsa-miR-762
- hsa-miR-767-5p
- hsa-miR-8060
- hsa-miR-8082
- hsa-miR-9-5p
- hsa-miR-92a-3p
- hsa-miR-936
- hsa-miR-9500
